Penetrating Head Injuries
Rattus norvegicus, Rat Genome Database disease ontology annotations

Head injuries which feature compromise of the skull and dura mater. These may result from gunshot wounds (WOUNDS, GUNSHOT), stab wounds (WOUNDS, STAB), and other forms of trauma.

Identifier: DOID:9001036
Synonyms: Penetrating Brain Injuries; Penetrating Brain Injury; Penetrating Cranial Trauma; Penetrating Craniocerebral Trauma; Penetrating Head Injury; Penetrating Head Trauma
Parent terms: is a Penetrating Wounds; is a Craniocerebral Trauma
Evidence codes: IEP expression pattern; ISO sequence orthology

Genes annotated directly (5):
- Gfap (glial fibrillary acidic protein): ISO PMID:10225952
- Fgfr1 (Fibroblast growth factor receptor 1): IEP PMID:11168551
- Entpd1 (ectonucleoside triphosphate diphosphohydrolase 1): IEP PMID:16672190
- Pdgfb (platelet derived growth factor subunit B): IEP PMID:7526956
- Vim (vimentin): ISO PMID:10225952
